large cell carcinoma
Rattus norvegicus, Rat Genome Database disease ontology annotations

A carcinoma that is composed of large, monotonous rounded or overtly polygonal-shaped cells with abundant cytoplasm.

Identifier: DOID:4552
Synonyms: large cell carcinomas
Parent terms: is a carcinoma
Child terms with annotated genes: large cell neuroendocrine carcinoma (1); lung large cell carcinoma (6)
Evidence codes: ISO sequence orthology

Genes annotated directly (4):
- Met (MET proto-oncogene, receptor tyrosine kinase): severity, ISO PMID:20019837
- Prkca (protein kinase C, alpha): ISO PMID:9474241
- Pycard (PYD and CARD domain containing): ISO from CTD PMID:16778195
- Strap (serine/threonine kinase receptor associated protein): ISO PMID:16778189

Further genes annotated to more specific terms (6):
Arhgap44, Chrna5, Mill1, Ptpn13, Slc7a5, Ttr
